Organism: Homo sapiens
Source: Harmonizome dataset CCLE Cell Line Gene Mutation Profiles
Set type: cell line
Association: gene-cell line associations by mutation of gene in cell line
Measurement: gene mutation by hybrid capture sequencing

Genes (74):
- CREBBP (CREB binding lysine acetyltransferase)
- TAL1 (TAL bHLH transcription factor 1, erythroid differentiation factor)
- DCLK1 (doublecortin like kinase 1)
- MAPKBP1 (mitogen-activated protein kinase binding protein 1)
- CHD8 (chromodomain helicase DNA binding protein 8)
- PMS1 (PMS1 homolog 1, mismatch repair system component)
- PIK3C2G (phosphatidylinositol-4-phosphate 3-kinase catalytic subunit type 2 gamma)
- FGFR4 (fibroblast growth factor receptor 4)
- EP300 (EP300 lysine acetyltransferase)
- ATP11A (ATPase phospholipid transporting 11A)
- TP53 (tumor protein p53)
- NFIA (nuclear factor I A)
- NR1H2 (nuclear receptor subfamily 1 group H member 2)
- NF1 (neurofibromin 1)
- NEK3 (NIMA related kinase 3)
- GUCY2C (guanylate cyclase 2C)
- FLT3 (fms related receptor tyrosine kinase 3)
- ZAP70 (zeta chain of T cell receptor associated protein kinase 70)
- AURKC (aurora kinase C)
- BCR (BCR activator of RhoGEF and GTPase)
- ILK (integrin linked kinase)
- FLNA (filamin A)
- ROR1 (ROR family WNT receptor 1)
- AKAP9 (A-kinase anchoring protein 9)
- PAX3 (paired box 3)
- CDK12 (cyclin dependent kinase 12)
- TNRC6B (trinucleotide repeat containing adaptor 6B)
- WDHD1 (WD repeat and HMG-box DNA binding protein 1)
- MIEN1 (migration and invasion enhancer 1)
- PDGFRA (platelet derived growth factor receptor alpha)
- NCAM1 (neural cell adhesion molecule 1)
- CLTCL1 (clathrin heavy chain like 1)
- ADAM29 (ADAM metallopeptidase domain 29)
- AKAP12 (A-kinase anchoring protein 12)
- MAP3K1 (mitogen-activated protein kinase kinase kinase 1)
- LRP1B (LDL receptor related protein 1B)
- RALGDS (ral guanine nucleotide dissociation stimulator)
- HNF1A (HNF1 homeobox A)
- MCF2 (MCF.2 cell line derived transforming sequence)
- ITPR2 (inositol 1,4,5-trisphosphate receptor type 2)
- FN1 (fibronectin 1)
- CEP43 (centrosomal protein 43)
- MAML3 (mastermind like transcriptional coactivator 3)
- FMN2 (formin 2)
- PCDH15 (protocadherin related 15)
- FBN2 (fibrillin 2)
- WNK1 (WNK lysine deficient protein kinase 1)
- RASGRF1 (Ras protein specific guanine nucleotide releasing factor 1)
- WEE1 (WEE1 G2 checkpoint kinase)
- RECQL4 (RecQ like helicase 4)
- GRIA3 (glutamate ionotropic receptor AMPA type subunit 3)
- MSH3 (mutS homolog 3)
- CREB3L2 (cAMP responsive element binding protein 3 like 2)
- ALPK2 (alpha kinase 2)
- ERBB4 (erb-b2 receptor tyrosine kinase 4)
- LSP1 (lymphocyte specific protein 1)
- TEC (tec protein tyrosine kinase)
- FGFR3 (fibroblast growth factor receptor 3)
- MLLT10 (MLLT10 histone lysine methyltransferase DOT1L cofactor)
- ADAM28 (ADAM metallopeptidase domain 28)
- TP63 (tumor protein p63)
- SOS1 (SOS Ras/Rac guanine nucleotide exchange factor 1)
- PRKDC (protein kinase, DNA-activated, catalytic subunit)
- LMNA (lamin A/C)
- NOTCH4 (notch receptor 4)
- TCF21 (transcription factor 21)
- GRK1 (G protein-coupled receptor kinase 1)
- MAPKAPK3 (MAPK activated protein kinase 3)
- MAP3K14 (mitogen-activated protein kinase kinase kinase 14)
- FLI1 (Fli-1 proto-oncogene, ETS transcription factor)
- STK31 (serine/threonine kinase 31)
- PGGT1B (protein geranylgeranyltransferase type I subunit beta)
- INSRR (insulin receptor related receptor)
- VEGFC (vascular endothelial growth factor C)

Set: WSUDLCL2
cell line derived from haematopoietic_and_lymphoid_tissue (Cancer Cell Line Encyclopedia)
